Disease: autosomal recessive distal hereditary motor neuronopathy 5
Species: Xenopus laevis
Database: Alliance of Genome Resources disease annotations
Description: An autosomal recessive distal hereditary motor neuronopathy characterized by young adult onset of slowly progressive distal muscle weakness and atrophy resulting in gait impairment and loss of reflexes that has material basis in homozygous or compound heterozygous mutation in DNAJB2 on 2q35.
Identifier: DOID:0111214
Synonyms: autosomal recessive distal hereditary motor neuropathy 5; autosomal recessive distal spinal muscular atrophy 5; autosomal recessive distal spinal muscular atrophy type 5; distal spinal muscular atrophy type 5; DSMA5; HMNR5
Parent terms: is a autosomal recessive distal hereditary motor neuronopathy
Evidence codes: IEA electronic annotation

Associated genes (2):
- dnajb2.S (DnaJ heat shock protein family (Hsp40) member B2 S homeolog): implicated via orthology, IEA based on DNAJB2 (Hsa)
- dnajb2.L (DnaJ heat shock protein family (Hsp40) member B2 L homeolog): implicated via orthology, IEA based on DNAJB2 (Hsa)
